Organism: Rattus norvegicus
Source: miEAA, GO Annotations indirect mature

microRNAs (2):
- rno-miR-141-3p
- rno-miR-133a-5p

microRNA set: regulation of osteoblast proliferation (GO:0033688)
